Organism: Homo sapiens
Source: Orphanet rare diseases and associated genes

Associated genes (1):
- MIPEP (mitochondrial intermediate peptidase): disease-causing germline mutation(s), PMID:27799064 PMID:25778941

Disease: Lethal left ventricular non-compaction-seizures-hypotonia-cataract-developmental delay syndrome
Lethal left ventricular non-compaction-seizures-hypotonia-cataract-developmental delay syndrome is rare, genetic, neurometabolic disease characterized by global developmental delay, severe hypotonia, seizures, cataracts, cardiomyopathy (including left or bi-ventricular hypertrophy, dilated cardiomyopathy) and left ventricular non-compaction, typically resulting in infantile or early-childhood death. Patients usually present metabolic lactic acidosis, failure to thrive, head lag, respiratory problems and decrease in respiratory chain complex activity. Highly variable cerebral abnormalities have been reported and include microcephaly, prominent extra-axial cerebrospinal fluid spaces, diffuse neuronal loss and cortical/white matter gliosis.
Identifier: ORPHA:478049
Parent terms: is a Unclassified cardiomyopathy; is a Mitochondrial oxidative phosphorylation disorder due to nuclear DNA anomalies; is a Neurometabolic disease; is a Rare genetic cardiac disease; is a Syndromic genetic cataract; is a Syndromic cataract
